GO term: response to acidic pH
Species: Rattus norvegicus
Database: Gene Ontology annotations
Description: Any process that results in a change in state or activity of a cell or an organism (in terms of movement, secretion, enzyme production, gene expression, etc.) as a result of a pH stimulus with pH < 7. pH is a measure of the acidity or basicity of an aqueous solution.
Identifier: GO:0010447
Parent terms: is a response to pH
Child terms with annotated genes: cellular response to acidic pH (22)
Aspect: biological process
Evidence codes: IDA direct assay; IEA electronic annotation; IEP expression pattern; IMP mutant phenotype; ISO sequence orthology; ISS sequence or structural similarity

Genes annotated directly (19):
- Serpinf1 (serpin family F member 1): involved in, IEP PMID:19575033
- Slc9a1 (solute carrier family 9 member A1): acts upstream of or within, ISO | involved in, IDA PMID:18321853; ISS; IEA; ISO
- Asic2 (acid sensing ion channel subunit 2): acts upstream of or within, ISO | involved in, IEA
- Gpr65 (G-protein coupled receptor 65): involved in, IEA; ISO
- Trpv1 (transient receptor potential cation channel, subfamily V, member 1): involved in, IMP PMID:15615864
- Asic1 (acid sensing ion channel subunit 1): acts upstream of or within, ISO
- Acan (aggrecan): involved in, IEP PMID:19133233
- Gip (gastric inhibitory polypeptide): involved in, IMP PMID:34554
- Asic3 (acid sensing ion channel subunit 3): acts upstream of or within, IDA PMID:9261094; ISO
- Slc4a1 (solute carrier family 4 member 1 (Diego blood group)): involved in, IEP PMID:10600930
- Gpr31 (G protein-coupled receptor 31): involved in, ISO
- Gpr4 (G protein-coupled receptor 4): acts upstream of or within, ISO | involved in, ISS; ISO
- Stxbp2 (syntaxin binding protein 2): involved in, IEP PMID:15240346
- Src (SRC proto-oncogene, non-receptor tyrosine kinase): involved in, IEP PMID:12081562
- Gpr151 (G protein-coupled receptor 151): involved in, IEA; ISO
- Sst (somatostatin): involved in, IEP PMID:18992283
- Lgmn (legumain): acts upstream of or within, ISO | involved in, ISO
- Ctss (cathepsin S): involved in, ISO
- Met (MET proto-oncogene, receptor tyrosine kinase): involved in, IEP PMID:7729276

Further genes annotated to more specific terms (17):
Scnn1a, Kcnk4, Pkd2l1, Scnn1g, Scnn1b, Rab11fip5, Kcnk1, Gnaq, Gpr68, Pkd1l3, Kcne1, Chp1, Kcnk3, Rab11b, Gnas, Enpp1, Kcnk9
